# Osteichthyes

Organism: Mus musculus
Source: miEAA, MirGeneDB node locus precursor

microRNAs (2):
- mmu-mir-187
- mmu-mir-489
